# hyperphosphatemic familial tumoral calcinosis

Organism: Mus musculus
Source: Alliance of Genome Resources disease annotations
Evidence codes: IEA electronic annotation; TAS traceable author statement

A calcinosis characterized by autosomal recessive inheritance of elevated blood calcium levels and calcium phosphate crystals in cutaneous and subcutaneous tissues that has material basis in mutation in the GALNT3 gene, the FGF23 gene, or the KL gene.

Associated genes (4):
- Fgf23 (fibroblast growth factor 23): implicated via orthology, IEA based on FGF23 (Hsa)
- Galnt3 (polypeptide N-acetylgalactosaminyltransferase 3): implicated, TAS (Galnt3<tm1Mjec>) PMID:19213845; TAS (Galnt3<tcal>) PMID:22912827 | implicated via orthology, IEA based on GALNT3 (Hsa)
- Golgb1 (golgin B1): implicated via orthology, IEA based on golgb1 (Dre)
- Kl (klotho): implicated, TAS (Kl<ecalc1>) PMID:25860694; TAS (Kl<ecalc2>) PMID:25860694 | implicated via orthology, IEA based on KL (Hsa)

Identifier: DOID:0111063
Synonyms: cortical hyperostosis with hyperphosphatemia; familial hyperphosphatemic tumoral calcinosis/hyperphosphatemic hyperostosis syndrome; familial Teutschlaender disease; HFTC; HHS; hypercalcemic tumoral calcinosis
Parent terms: is a hyperphosphatemia; is a autosomal recessive disease; is a calcinosis; is a inherited metabolic disorder
